# Abnormality of the eye

Organism: Homo sapiens
Source: Enrichr library DisGeNET
Set type: genes associated with a disease
Resource: https://www.disgenet.org

Genes (37):
- ABCC6 (ATP binding cassette subfamily C member 6)
- ALS2 (alsin Rho guanine nucleotide exchange factor ALS2)
- APOE (apolipoprotein E)
- CACNA1F (calcium voltage-gated channel subunit alpha1 F)
- CDH23 (cadherin related 23)
- CNGA3 (cyclic nucleotide gated channel subunit alpha 3)
- CNGB3 (cyclic nucleotide gated channel subunit beta 3)
- COL11A2 (collagen type XI alpha 2 chain)
- CYP24A1 (cytochrome P450 family 24 subfamily A member 1)
- IMPG2 (interphotoreceptor matrix proteoglycan 2)
- KIF1A (kinesin family member 1A)
- LAMA3 (laminin subunit alpha 3)
- MPZ (myelin protein zero)
- MYH9 (myosin heavy chain 9)
- NAGA (alpha-N-acetylgalactosaminidase)
- NEB (nebulin)
- NR2E3 (nuclear receptor subfamily 2 group E member 3)
- PEX14 (peroxisomal biogenesis factor 14)
- PRKAR1A (protein kinase cAMP-dependent type I regulatory subunit alpha)
- PROC (protein C, inactivator of coagulation factors Va and VIIIa)
- PRRX1 (paired related homeobox 1)
- PTEN (phosphatase and tensin homolog)
- RBP4 (retinol binding protein 4)
- RDH12 (retinol dehydrogenase 12)
- RETREG1 (reticulophagy regulator 1)
- RPGRIP1 (RPGR interacting protein 1)
- SAR1B (secretion associated Ras related GTPase 1B)
- SCN9A (sodium voltage-gated channel alpha subunit 9)
- SLC36A2 (solute carrier family 36 member 2)
- SLC6A19 (solute carrier family 6 member 19)
- SLC6A20 (solute carrier family 6 member 20)
- TRPV4 (transient receptor potential cation channel subfamily V member 4)
- TSPYL1 (TSPY like 1)
- TYR (tyrosinase)
- VPS13B (vacuolar protein sorting 13 homolog B)
- WNK1 (WNK lysine deficient protein kinase 1)
- WNT10A (Wnt family member 10A)
